negative regulation of interleukin-4 production
Rattus norvegicus, Gene Ontology annotations

Any process that stops, prevents, or reduces the frequency, rate, or extent of interleukin-4 production.

Identifier: GO:0032713
Synonyms: down regulation of interleukin-4 production; down-regulation of interleukin-4 production; downregulation of interleukin-4 production; negative regulation of IL-4 production
Parent terms: is a negative regulation of cytokine production; is a regulation of interleukin-4 production
Regulates: negatively regulates interleukin-4 production
Aspect: biological process
Evidence codes: IEA electronic annotation; ISO sequence orthology

Genes annotated directly (5):
- Foxp3 (forkhead box P3): acts upstream of or within, ISO | involved in, ISO
- Mir320a (microRNA 320a): involved in, ISO
- Lef1 (lymphoid enhancer binding factor 1): involved in, ISO
- Zfpm1 (zinc finger protein, multitype 1): involved in, IEA; ISO
- Ddit3 (DNA-damage inducible transcript 3): acts upstream of, ISO

Genes annotated directly: acts upstream of or within, ISO (4):
Cd83, Mir301a, Ndfip1, Scgb1a1
